Organism: Homo sapiens
Source: miEAA, miRWalk Pathways mature

microRNAs (242):
hsa-miR-455-3p, hsa-miR-612, hsa-miR-483-5p, hsa-miR-376a-3p, hsa-miR-1285-3p, hsa-miR-30d-5p, hsa-miR-132-3p, hsa-miR-34b-3p, hsa-let-7b, hsa-miR-301b-3p, hsa-miR-215-5p, hsa-miR-200a-3p, hsa-miR-148a-3p, hsa-miR-211-5p, hsa-miR-657, hsa-miR-92b-3p, hsa-miR-520b-3p, hsa-miR-3929, hsa-miR-1260b, hsa-miR-374b-5p, hsa-miR-30a-3p, hsa-miR-124-3p, hsa-miR-24-3p, hsa-miR-30e-3p, hsa-miR-150-5p,
hsa-miR-330-3p, hsa-miR-181b-5p, hsa-miR-19a-3p, hsa-miR-942-5p, hsa-miR-125a-5p, hsa-miR-519d-3p, hsa-miR-190a-5p, hsa-miR-28-5p, hsa-miR-3943, hsa-miR-146a-5p, hsa-miR-191-5p, hsa-miR-454-3p, hsa-miR-126-3p, hsa-miR-130b-5p, hsa-miR-19b-1-5p, hsa-miR-532-3p, hsa-miR-296-3p, hsa-miR-16-5p, hsa-miR-185-5p, hsa-miR-302d-3p, hsa-miR-1-3p, hsa-miR-212-3p, hsa-miR-203a-3p, hsa-miR-519b-3p, hsa-miR-373-3p,
hsa-let-7g-5p, hsa-miR-27a-3p, hsa-miR-141-3p, hsa-miR-342-5p, hsa-miR-330-5p, hsa-miR-151a-3p, hsa-miR-630, hsa-miR-542-5p, hsa-miR-429, hsa-miR-199a-3p, hsa-miR-494-3p, hsa-miR-192-5p, hsa-miR-485-5p, hsa-miR-30e-5p, hsa-miR-18a-3p, hsa-miR-520h, hsa-miR-221-3p, hsa-miR-99a-5p, hsa-miR-519a-3p, hsa-miR-146b-5p, hsa-miR-93-3p, hsa-miR-222-3p, hsa-miR-181a-5p, hsa-miR-34b-5p, hsa-miR-30a-5p,
hsa-miR-383-5p, hsa-miR-149-3p, hsa-miR-30c-5p, hsa-miR-324-3p, hsa-miR-130b-3p, hsa-let-7f-5p, hsa-miR-497-5p, hsa-let-7a-5p, hsa-miR-421, hsa-miR-98-5p, hsa-miR-361-5p, hsa-miR-363-3p, hsa-miR-10a-5p, hsa-miR-425-5p, hsa-miR-20b-5p, hsa-miR-345-5p, hsa-miR-138-5p, hsa-miR-196a-5p, hsa-let-7d-5p, hsa-miR-708-5p, hsa-miR-30b-5p, hsa-miR-15b-5p, hsa-miR-372-3p, hsa-miR-193b-3p, hsa-miR-675-5p,
hsa-miR-423-3p, hsa-miR-34a-5p, hsa-miR-1226-3p, hsa-miR-214-3p, hsa-miR-17-5p, hsa-miR-25-3p, hsa-miR-153-3p, hsa-miR-935, hsa-miR-29c-3p, hsa-miR-488-5p, hsa-miR-10b-5p, hsa-miR-16-1-3p, hsa-miR-195-5p, hsa-miR-484, hsa-miR-1296-5p, hsa-miR-194-5p, hsa-miR-335-5p, hsa-miR-1229-3p, hsa-miR-140-5p, hsa-miR-143-3p, hsa-miR-1301-3p, hsa-miR-374a-5p, hsa-miR-148b-3p, hsa-miR-7-5p, hsa-miR-331-3p,
hsa-miR-296-5p, hsa-miR-449a, hsa-miR-29b-3p, hsa-miR-216a-5p, hsa-mir-106a, hsa-miR-342-3p, hsa-miR-93-5p, hsa-miR-449b-5p, hsa-miR-145-5p, hsa-miR-559, hsa-miR-519c-3p, hsa-miR-877-3p, hsa-miR-23a-3p, hsa-miR-205-5p, hsa-miR-320a-3p, hsa-miR-32-5p, hsa-miR-146b-3p, hsa-miR-125b-5p, hsa-miR-520a-3p, hsa-miR-380-5p, hsa-miR-22-3p, hsa-miR-181c-5p, hsa-miR-106a-5p, hsa-miR-378a-3p, hsa-miR-224-5p,
hsa-miR-302b-3p, hsa-miR-23b-3p, hsa-miR-654-3p, hsa-miR-196b-5p, hsa-miR-505-5p, hsa-miR-208b-3p, hsa-miR-326, hsa-miR-451a, hsa-miR-320b, hsa-miR-149-5p, hsa-miR-155-5p, hsa-miR-34c-5p, hsa-miR-338-3p, hsa-miR-515-3p, hsa-miR-302c-3p, hsa-miR-513a-3p, hsa-miR-605-5p, hsa-miR-217-5p, hsa-miR-302a-3p, hsa-miR-375-3p, hsa-miR-26b-5p, hsa-miR-92a-3p, hsa-miR-186-5p, hsa-miR-365a-3p, hsa-miR-199a-5p,
hsa-miR-218-5p, hsa-miR-101-3p, hsa-miR-503-5p, hsa-miR-136-5p, hsa-miR-128-3p, hsa-miR-362-3p, hsa-miR-346, hsa-miR-18a-5p, hsa-miR-548d-3p, hsa-let-7c-5p, hsa-miR-184, hsa-miR-103a-3p, hsa-let-7e-5p, hsa-miR-378a-5p, hsa-miR-199b-5p, hsa-miR-208a-3p, hsa-miR-96-5p, hsa-miR-200c-3p, hsa-miR-20a-5p, hsa-miR-504-5p, hsa-miR-183-5p, hsa-miR-133a-3p, hsa-miR-152-3p, hsa-miR-26a-5p, hsa-miR-200b-3p,
hsa-miR-223-3p, hsa-miR-298, hsa-miR-622, hsa-miR-572, hsa-miR-21-5p, hsa-miR-769-5p, hsa-miR-99b-5p, hsa-miR-324-5p, hsa-miR-424-5p, hsa-miR-18b-5p, hsa-miR-501-5p, hsa-miR-760, hsa-miR-139-5p, hsa-mir-106b, hsa-miR-24-2-5p, hsa-miR-122-5p, hsa-miR-766-3p, hsa-miR-133b, hsa-miR-106b-3p, hsa-miR-106b-5p, hsa-miR-19b-3p, hsa-miR-639, hsa-miR-204-5p, hsa-miR-9-5p, hsa-miR-376c-3p,
hsa-miR-100-5p, hsa-miR-181d-5p, hsa-miR-182-5p, hsa-miR-107, hsa-miR-519e-3p, hsa-miR-15a-5p, hsa-miR-210-3p, hsa-miR-299-5p, hsa-miR-144-3p, hsa-miR-744-5p, hsa-miR-615-3p, hsa-miR-433-3p, hsa-miR-423-5p, hsa-let-7b-5p, hsa-miR-885-5p, hsa-miR-29a-3p, hsa-miR-608

microRNA set: hsa05215 Prostate cancer
